Transcription factor: YBX1 (Y-box binding protein 1)
Species: Homo sapiens
Database: TFLink, small-scale evidence

Targets (34):
- ERBB3 (erb-b2 receptor tyrosine kinase 3): inferred by curator [TRRUST]; PMID 29087512, 19648825
- FZR1 (fizzy and cell division cycle 20 related 1): chromatin immunoprecipitation assay, inferred by curator [HTRI, TRRUST]; PMID 29087512, 17072343, 19151767, 22900683
- RBBP8 (RB binding protein 8, endonuclease): inferred by curator [TRRUST]; PMID 20596676, 29087512
- RAD9A (RAD9 checkpoint clamp component A): inferred by curator [TRRUST]; PMID 20596676, 29087512
- CDC20 (cell division cycle 20): inferred by curator [TRRUST]; PMID 20596676, 29087512
- AGT (angiotensinogen): affinity blotting, chromatin immunoprecipitation assay, electrophoretic mobility shift assay, inferred by curator [HTRI, TRRUST]; PMID 29087512, 11829142, 19151767, 22900683
- AR (androgen receptor): chromatin immunoprecipitation assay, inferred by curator [HTRI, TRRUST]; PMID 22900683, 29087512, 19151767, 21652770
- SLC6A4 (solute carrier family 6 member 4): inferred by curator [TRRUST]; PMID 23765727, 29087512, 17360901, 15229244
- ABCB1 (ATP binding cassette subfamily B member 1): inferred by curator [TRRUST]; PMID 10644769, 17072343, 18234965, 29087512
- MMP2 (matrix metallopeptidase 2): inferred by curator [TRRUST]; PMID 29087512, 10589685
- CDKN3 (cyclin dependent kinase inhibitor 3): inferred by curator [TRRUST]; PMID 20596676, 29087512
- FAS (Fas cell surface death receptor): chromatin immunoprecipitation assay, inferred by curator [HTRI, TRRUST]; PMID 22900683, 29087512, 19151767, 10903433
- SLTM (SAFB like transcription modulator): inferred by curator [TRRUST]; PMID 29087512, 19648825
- ERBB2 (erb-b2 receptor tyrosine kinase 2): chromatin immunoprecipitation assay, inferred by curator [HTRI, TRRUST]; PMID 19151767, 19648825, 20838384, 29087512, 22900683
- MYCN (MYCN proto-oncogene, bHLH transcription factor): chromatin immunoprecipitation assay, inferred by curator [HTRI, TRRUST]; PMID 29087512, 17072343, 19151767, 22900683
- CDH1 (cadherin 1): chromatin immunoprecipitation assay, inferred by curator [HTRI, TRRUST]; PMID 29087512, 17072343, 19151767, 22900683
- SUMO1 (small ubiquitin like modifier 1): chromatin immunoprecipitation assay, inferred by curator [HTRI, TRRUST]; PMID 20596676, 29087512, 19151767, 22900683
- CCNB1 (cyclin B1): chromatin immunoprecipitation assay, inferred by curator [HTRI, TRRUST]; PMID 20596676, 29087512, 19151767, 22900683
- MIA (MIA SH3 domain containing): inferred by curator [TRRUST]; PMID 23672612, 29087512
- CCNC (cyclin C): chromatin immunoprecipitation assay, inferred by curator [HTRI, TRRUST]; PMID 20596676, 29087512, 19151767, 22900683
- CXCR4 (C-X-C motif chemokine receptor 4): chromatin immunoprecipitation assay, inferred by curator [HTRI, TRRUST]; PMID 29087512, 17072343, 19151767, 22900683
- CKS2 (CDC28 protein kinase regulatory subunit 2): chromatin immunoprecipitation assay, inferred by curator [HTRI, TRRUST]; PMID 20596676, 29087512, 19151767, 22900683
- MET (MET proto-oncogene, receptor tyrosine kinase): chromatin immunoprecipitation assay, inferred by curator [HTRI, TRRUST]; PMID 22900683, 29087512, 19151767, 19648825
- MMP13 (matrix metallopeptidase 13): affinity chromatography technology, chromatin immunoprecipitation assay, inferred by curator [HTRI, TRRUST]; PMID 29087512, 22900683, 17822788
- TOP2A (DNA topoisomerase II alpha): chromatin immunoprecipitation assay, inferred by curator [HTRI, TRRUST]; PMID 10597187, 29087512, 19151767, 22900683
- TYMS (thymidylate synthetase): inferred by curator [TRRUST]; PMID 17072343, 29087512
- FASN (fatty acid synthase): inferred by curator [TRRUST]; PMID 29087512, 10903433
- KPNA2 (karyopherin subunit alpha 2): inferred by curator [TRRUST]; PMID 20596676, 29087512
- ANAPC4 (anaphase promoting complex subunit 4): chromatin immunoprecipitation assay, inferred by curator [HTRI, TRRUST]; PMID 20596676, 29087512, 19151767, 22900683
- E2F1 (E2F transcription factor 1): chromatin immunoprecipitation assay, inferred by curator [HTRI, TRRUST]; PMID 22900683, 29087512, 19151767, 22205655
- MNAT1 (MNAT1 component of CDK activating kinase): chromatin immunoprecipitation assay, inferred by curator [HTRI, TRRUST]; PMID 20596676, 29087512, 19151767, 22900683
- SKP2 (S-phase kinase associated protein 2): inferred by curator [TRRUST]; PMID 20596676, 29087512
- CDK3 (cyclin dependent kinase 3): inferred by curator [TRRUST]; PMID 20596676, 29087512
- EGFR (epidermal growth factor receptor): chromatin immunoprecipitation assay, electrophoretic mobility shift assay, inferred by curator [HTRI, TRRUST]; PMID 22900683, 17875215, 29087512, 19648825
